Organism: Homo sapiens
Source: miEAA, miRTarBase mature

microRNAs (41):
hsa-miR-1227-3p, hsa-miR-1321, hsa-miR-1827, hsa-miR-1910-3p, hsa-miR-211-3p, hsa-miR-3612, hsa-miR-4252, hsa-miR-4270, hsa-miR-4300, hsa-miR-4327, hsa-miR-4328, hsa-miR-4441, hsa-miR-4486, hsa-miR-4487, hsa-miR-4537, hsa-miR-455-3p, hsa-miR-4649-5p, hsa-miR-4739, hsa-miR-4756-5p, hsa-miR-4793-3p, hsa-miR-4797-5p, hsa-miR-508-5p, hsa-miR-5186, hsa-miR-550b-2-5p, hsa-miR-5591-5p,
hsa-miR-6128, hsa-miR-6499-3p, hsa-miR-650, hsa-miR-6511a-5p, hsa-miR-6512-3p, hsa-miR-6516-5p, hsa-miR-661, hsa-miR-6720-5p, hsa-miR-6726-5p, hsa-miR-6729-5p, hsa-miR-6754-5p, hsa-miR-6849-3p, hsa-miR-766-3p, hsa-miR-7703, hsa-miR-920, hsa-miR-939-3p

microRNA set: PPIL6
